regulation of platelet aggregation
Danio rerio, Gene Ontology annotations

Any process that modulates the rate, frequency or extent of platelet aggregation. Platelet aggregation is the adhesion of one platelet to one or more other platelets via adhesion molecules.

Identifier: GO:0090330
Parent terms: is a regulation of platelet activation; is a regulation of homotypic cell-cell adhesion
Regulates: regulates platelet aggregation
Child terms with annotated genes: negative regulation of platelet aggregation (1); positive regulation of platelet aggregation (3)
Aspect: biological process
Evidence codes: IBA biological aspect of ancestor

Genes annotated directly (1):
- ela2 (elastase 2): involved in, IBA

Further genes annotated to more specific terms (4):
tmx1, pdpn, emilin2a, emilin2b
